Organism: Rattus norvegicus
Source: Alliance of Genome Resources disease annotations
Evidence codes: IEA electronic annotation

Associated genes (25):
- Birc7 (baculoviral IAP repeat-containing 7): marker via orthology, IEA based on BIRC7 (Hsa)
- Cyp24a1 (cytochrome P450, family 24, subfamily a, polypeptide 1): implicated via orthology, IEA based on CYP24A1 (Hsa)
- Ezh2 (enhancer of zeste 2 polycomb repressive complex 2 subunit): marker via orthology, IEA based on EZH2 (Hsa)
- F5 (coagulation factor V): marker via orthology, IEA based on F5 (Hsa)
- Fos (Fos proto-oncogene, AP-1 transcription factor subunit): marker via orthology, IEA based on FOS (Hsa)
- Gpx2 (glutathione peroxidase 2): marker via orthology, IEA based on GPX2 (Hsa)
- Gpx3 (glutathione peroxidase 3): marker via orthology, IEA based on GPX3 (Hsa)
- Gstm1 (glutathione S-transferase mu 1): implicated via orthology, IEA based on GSTM1 (Hsa)
- Gstm2 (glutathione S-transferase mu 2): implicated via orthology, IEA based on GSTM1 (Hsa)
- Gstp1 (glutathione S-transferase pi 1): implicated via orthology, IEA based on GSTP1 (Hsa)
- Jun (Jun proto-oncogene, AP-1 transcription factor subunit): marker via orthology, IEA based on JUN (Hsa)
- Mapk8 (mitogen-activated protein kinase 8): implicated via orthology, IEA based on MAPK8 (Hsa)
- Mir193b (microRNA 193b): marker via orthology, IEA based on MIR193B (Hsa)
- Mir224 (microRNA 224): marker via orthology, IEA based on MIR224 (Hsa)
- Ptch1 (patched 1): marker via orthology, IEA based on PTCH1 (Hsa)
- Ptgis (prostaglandin I2 synthase): implicated via orthology, IEA based on PTGIS (Hsa)
- Raf1 (Raf-1 proto-oncogene, serine/threonine kinase): marker via orthology, IEA based on RAF1 (Hsa)
- Selenoh (selenoprotein H): marker via orthology, IEA based on SELENOH (Hsa)
- Selenop (selenoprotein P): marker via orthology, IEA based on SELENOP (Hsa)
- Selenos (selenoprotein S): marker via orthology, IEA based on SELENOS (Hsa)
- Sephs2 (selenophosphate synthetase 2): marker via orthology, IEA based on SEPHS2 (Hsa)
- Smad4 (SMAD family member 4): marker via orthology, IEA based on SMAD4 (Hsa)
- Tnfrsf1a (TNF receptor superfamily member 1A): marker via orthology, IEA based on TNFRSF1A (Hsa)
- Ttr (transthyretin): marker via orthology, IEA based on TTR (Hsa)
- Txnrd3 (thioredoxin reductase 3): marker via orthology, IEA based on TXNRD3 (Hsa)

Disease: colorectal adenoma
An intestinal benign neoplasm that has material basis in epithelial tissue of glandular origin and is located in colon and located in rectum.
Identifier: DOID:0050860
Parent terms: is a intestinal benign neoplasm; is a adenoma; is a Colorectal Neoplasms
